# N-Methylurethane of hydrochloride of 3-dimethylaminophenol

Organism: Homo sapiens
Source: DSigDB
Evidence: Therapeutic Target Database

Drug s (4):
- AKT1 (AKT serine/threonine kinase 1)
- AKT2 (AKT serine/threonine kinase 2)
- AKT3 (AKT serine/threonine kinase 3)
- PIK3CG (phosphatidylinositol-4,5-bisphosphate 3-kinase catalytic subunit gamma)
